anterior ischemic optic neuropathy
Rattus norvegicus, Rat Genome Database disease ontology annotations

Ischemic injury to the OPTIC NERVE which usually affects the OPTIC DISK (optic neuropathy, anterior ischemic) and less frequently the retrobulbar portion of the nerve (optic neuropathy, posterior ischemic). The injury results from occlusion of arterial blood supply which may result from TEMPORAL ARTERITIS; ATHEROSCLEROSIS; COLLAGEN DISEASES; EMBOLISM; DIABETES MELLITUS; and other conditions. The disease primarily occurs in the sixth decade or later and presents with the sudden onset of painless and usually severe monocular visual loss. Anterior ischemic optic neuropathy also features optic disk edema with microhemorrhages. The optic disk appears normal in posterior ischemic optic neuropathy. (Glaser, Neuro-Ophthalmology, 2nd ed, p135)

Identifier: DOID:12010
Synonyms: ischemic optic neuropathies; ischemic optic neuropathy; optic nerve ischemia; posterior ischemic optic neuropathy
Parent terms: is a vascular disease; is a optic nerve disease
Child terms with annotated genes: non-arteritic anterior ischemic optic neuropathy (7)
Evidence codes: IEP expression pattern; ISO sequence orthology

Genes annotated directly (4):
- Becn1 (beclin 1): IEP PMID:21490676
- Csf3 (colony stimulating factor 3): treatment, ISO PMID:24316388
- mt-Nd1 (NADH dehydrogenase 1, mitochondrial): ISO PMID:17454741
- Nos3 (nitric oxide synthase 3): susceptibility, ISO PMID:16633797

Further genes annotated to more specific terms (7):
- Mthfr (methylenetetrahydrofolate reductase)
- Itgb3 (integrin subunit beta 3)
- Gp1ba (glycoprotein Ib platelet subunit alpha)
- Crp (C-reactive protein)
- Ntrk2 (neurotrophic receptor tyrosine kinase 2)
- Ace (angiotensin I converting enzyme)
- F5 (coagulation factor V)
